Transcription factor: ARNTL2 (basic helix-loop-helix ARNT like 2)
Species: Homo sapiens
Database: ChEA3 tissue library, pancreas
Content: genes co-expressed with the factor in samples of this tissue

Co-expressed genes (300):
IFNWP19 CAV2 IL18 LPCAT2 TRIM16 ITPRID2 E2F7 G6PD TRIM25 FANCI KCTD5 TCF19 SCEL CANT1 FOXM1 MBOAT1 LPAR1 TAP2 DCBLD2 RACGAP1 ACP7 E2F1 ITGA6 MRGBP SMCO2
MYOF CEP55 ASAP2 DDIAS NCAPG2 RP11-125H8.1 CGAS E2F8 SUSD5 SEPTIN10 ANXA2 IRAK1 EHD4 CRYBG1 AC013268.3 OOEP CDCA5 TOX2 ZBED2 PRC1 DSN1 F3 CDK1 TPX2 ATAD2
AFAP1L2 FGFBP1 CTTN VGLL1 HJURP ARHGAP11A LINC00431 GINS1 ANO1 MTHFD1L RP1-97D16.1 P2RY2 CDC6 CDCA7L FEN1 PKMYT1 STEAP1 PPARG C6orf15 HOXC11 STS IL31RA FHL2 KDM2A FBXW10B
FRMD5 ADORA2B RP11-281P11.1 UBE2S CAV1 RP11-989E6.13 HTR7 CIP2A FIGNL1 ITGBL1 CYB5R2 DSCC1 BORA MYEOV TCFL5 ARL14EPL DHH EIF3B TFDP1 DRAP1 OTUB2 SPATS2L KIF23 TMOD3 MCM3
STYK1 ANLN ACER3 CCRL2 MTHFD1 FHOD3 RHPN2 SMAD3 PKM MCM4 SPIN4 SLC38A1 RRM2 MGAT5B AURKA EZR MCM8 KIF18A IER5 BCL2L1 RPL39L MCM10 ZWINT SSRP1 PALB2
ZNF311 PHLDA1 CKAP2L LGALS9B MYADM CAPN2 ABCC1 FBXO27 LY6K MGME1 GPR39 GPR87 MSL3B KIFC1 BDNF KIF11 LRRC59 PABIR2 DLST RP11-501C14.7 RP11-40F6.1 RCOR1 RPRD1B CBX3 MTMR1
ARHGAP23 MELK HNRNPA3 TRIM28 C13orf42 PRIM2 SLC35F2 GEN1 AC243687.1 SNX5 OR7E4P NRG1 ADSS2 CENPO RRS1 TMEM139 SATB2 OR7E91P ZNF488 AJUBA NCAPH DKK1 HNRNPUL2 GRHL2 WDR76
SPAG5 CRIP1 TIMELESS TK1 KIF4A TPD52L2 FAM43A PAQR4 TGFA MALL CD109 DUXAP2 HNRNPAB ABCF1 TACC3 INHBB MGAT2 BUB1 LRRK1 ADRB2 TAF4 ATG16L1 TNFRSF10A RUMY2 HCG4B
HHIPL2 WDHD1 ZNF695 TOP1 EXO1 DDX60L ST3GAL4 AXL FOXD1 BUB1B TMPO GNPNAT1 FCF1 ALYREF FBL FOSL1 CDCA8 YAP1 FADD RHOF LAMA3 ZW10 SRSF2 HMGB2P1 KIF14
OR8R1P KMT5A DEK TAP1 ATP5MC1P4 CTB-31N19.2 DPP3 HMGA1 ZBTB12 TNFSF9 BLM MORC2 PSMC4 DNMBP RUMY1 TIMM50 ANXA3 LBR MAL2 DHRS9 UHRF1 INPP5A CTNNAL1 HOXA6 DLGAP5
H2BP2 TOP2A TOPBP1 FERMT1 AC090505.5 LRRC71 CARD18 LASP1 PLK4 LMNA HOXA11 RBMS2 PRRC2A G2E3 UBE2M NCEH1 ZBTB2 STIL SCGB3A2 CSE1L CEP20 CASP2 RP11-1166P10.1 PAF1 ANKS6
IL1A CH507-42P11.2 GTSE1 DUSP4 HOXC13 PRR11 DEPDC1 MICE SERTAD2 SAMD9 RCC2 SNX8 MPRIP EZH2 RAD54L CRABP2 ABTB2 DNAJC9 KNL1 HNRNPF MEAK7 RPL29P23 MICB OVOL3 IL36RN
